# 17332353-Table2

Organism: Homo sapiens
Source: Harmonizome dataset GeneSigDB Published Gene Signatures
Set type: PubMedID
Association: gene-PubMedID associations by PubMedID of publication reporting gene signature
Measurement: association by data aggregation

Genes (131):
- PCDH7 (protocadherin 7)
- ISOC1 (isochorismatase domain containing 1)
- CHPT1 (choline phosphotransferase 1)
- CAST (calpastatin)
- CLDN3 (claudin 3)
- ELAPOR1 (endosome-lysosome associated apoptosis and autophagy regulator 1)
- AGPS (alkylglycerone phosphate synthase)
- PSMB9 (proteasome 20S subunit beta 9)
- INPP1 (inositol polyphosphate-1-phosphatase)
- GPD1L (glycerol-3-phosphate dehydrogenase 1 like)
- ANXA1 (annexin A1)
- SLC25A15 (solute carrier family 25 member 15)
- PREX1 (phosphatidylinositol-3,4,5-trisphosphate dependent Rac exchange factor 1)
- PDGFC (platelet derived growth factor C)
- UPP1 (uridine phosphorylase 1)
- LAMB3 (laminin subunit beta 3)
- SOCS5 (suppressor of cytokine signaling 5)
- ARX (aristaless related homeobox)
- EPHA2 (EPH receptor A2)
- GBP3 (guanylate binding protein 3)
- VPS37C (VPS37C subunit of ESCRT-I)
- EPB41L5 (erythrocyte membrane protein band 4.1 like 5)
- UBE2E3 (ubiquitin conjugating enzyme E2 E3)
- MAML2 (mastermind like transcriptional coactivator 2)
- ABCG1 (ATP binding cassette subfamily G member 1)
- CA12 (carbonic anhydrase 12)
- EIF4E3 (eukaryotic translation initiation factor 4E family member 3)
- ANTXR2 (ANTXR cell adhesion molecule 2)
- KCTD12 (potassium channel tetramerization domain containing 12)
- MYO10 (myosin X)
- RAC2 (Rac family small GTPase 2)
- RAI14 (retinoic acid induced 14)
- PLEKHH1 (pleckstrin homology, MyTH4 and FERM domain containing H1)
- EGFR (epidermal growth factor receptor)
- SLC1A2 (solute carrier family 1 member 2)
- IFIT3 (interferon induced protein with tetratricopeptide repeats 3)
- PLAU (plasminogen activator, urokinase)
- CREB3L4 (cAMP responsive element binding protein 3 like 4)
- MET (MET proto-oncogene, receptor tyrosine kinase)
- YME1L1 (YME1 like 1 ATPase)
- SPIN1 (spindlin 1)
- SLC35A1 (solute carrier family 35 member A1)
- DEGS2 (delta 4-desaturase, sphingolipid 2)
- CAVIN1 (caveolae associated protein 1)
- TPD52 (tumor protein D52)
- FXYD5 (FXYD domain containing ion transport regulator 5)
- CERS6 (ceramide synthase 6)
- DENND2B (DENN domain containing 2B)
- UBL3 (ubiquitin like 3)
- CYB561 (cytochrome b561)
- F2RL1 (F2R like trypsin receptor 1)
- ELL2 (elongation factor for RNA polymerase II 2)
- ABCA3 (ATP binding cassette subfamily A member 3)
- CALD1 (caldesmon 1)
- CAV1 (caveolin 1)
- ABHD11 (abhydrolase domain containing 11)
- SCARB1 (scavenger receptor class B member 1)
- PLCB4 (phospholipase C beta 4)
- TNFRSF21 (TNF receptor superfamily member 21)
- MAPT (microtubule associated protein tau)
- ACSL3 (acyl-CoA synthetase long chain family member 3)
- LYN (LYN proto-oncogene, Src family tyrosine kinase)
- ITGA5 (integrin subunit alpha 5)
- TOB1 (transducer of ERBB2, 1)
- SH3KBP1 (SH3 domain containing kinase binding protein 1)
- SNAI2 (snail family transcriptional repressor 2)
- ICA1 (islet cell autoantigen 1)
- ARHGAP29 (Rho GTPase activating protein 29)
- BTN3A2 (butyrophilin subfamily 3 member A2)
- ZYX (zyxin)
- JPH1 (junctophilin 1)
- CLN3 (CLN3 lysosomal/endosomal transmembrane protein, battenin)
- CDC42SE1 (CDC42 small effector 1)
- TFPI (tissue factor pathway inhibitor)
- JAG1 (jagged canonical Notch ligand 1)
- CDC42EP3 (CDC42 effector protein 3)
- EPHB2 (EPH receptor B2)
- CHRM1 (cholinergic receptor muscarinic 1)
- RIPK4 (receptor interacting serine/threonine kinase 4)
- HID1 (HID1 domain containing)
- POPDC3 (popeye domain cAMP effector 3)
- IRX5 (iroquois homeobox 5)
- TFF1 (trefoil factor 1)
- COL5A1 (collagen type V alpha 1 chain)
- SLC16A6 (solute carrier family 16 member 6)
- GNG12 (G protein subunit gamma 12)
- CBX5 (chromobox 5)
- PRNP (prion protein (Kanno blood group))
- TGFBI (transforming growth factor beta induced)
- CRNKL1 (crooked neck pre-mRNA splicing factor 1)
- GREB1 (growth regulating estrogen receptor binding 1)
- IGFBP2 (insulin like growth factor binding protein 2)
- DPYD (dihydropyrimidine dehydrogenase)
- SAMD9L (sterile alpha motif domain containing 9 like)
- OSMR (oncostatin M receptor)
- MYEF2 (myelin expression factor 2)
- EXT1 (exostosin glycosyltransferase 1)
- IFI16 (interferon gamma inducible protein 16)
- EPS15L1 (epidermal growth factor receptor pathway substrate 15 like 1)
- C14orf93 (chromosome 14 open reading frame 93)
- PPP1R18 (protein phosphatase 1 regulatory subunit 18)
- LARP6 (La ribonucleoprotein 6, translational regulator)
- EMP2 (epithelial membrane protein 2)
- PRLR (prolactin receptor)
- MSN (moesin)
- PARVA (parvin alpha)
- P3H2 (prolyl 3-hydroxylase 2)
- RHOB (ras homolog family member B)
- AKR1C3 (aldo-keto reductase family 1 member C3)
- STARD10 (StAR related lipid transfer domain containing 10)
- SLC38A1 (solute carrier family 38 member 1)
- F3 (coagulation factor III, tissue factor)
- TGFBR2 (transforming growth factor beta receptor 2)
- CAV2 (caveolin 2)
- PALM2AKAP2 (PALM2 and AKAP2 fusion)
- PSMB8 (proteasome 20S subunit beta 8)
- CALM1 (calmodulin 1)
- SBK1 (SH3 domain binding kinase 1)
- DUSP10 (dual specificity phosphatase 10)
- PGM1 (phosphoglucomutase 1)
- NNMT (nicotinamide N-methyltransferase)
- TRPS1 (transcriptional repressor GATA binding 1)
- ZNF559 (zinc finger protein 559)
- FSTL1 (follistatin like 1)
- DNPH1 (2'-deoxynucleoside 5'-phosphate N-hydrolase 1)
- IL15RA (interleukin 15 receptor subunit alpha)
- COTL1 (coactosin like F-actin binding protein 1)
- DCBLD2 (discoidin, CUB and LCCL domain containing 2)
- ELK3 (ETS transcription factor ELK3)
- PDCD4 (programmed cell death 4)
- ASCL2 (achaete-scute family bHLH transcription factor 2)

Study: PMID:17332353
Link: http://genesigdb.org/genesigdb/signaturedetail.jsp?signatureId=17332353-Table2
